Congenital onset (part 1 of 4)
Homo sapiens, Human Phenotype Ontology gene annotations

A phenotypic abnormality that is present at birth.

Identifier: HP:0003577
Synonyms: Onset at birth; Symptoms present at birth
Parent terms: is a Onset

Genes with this phenotype in their diseases (1171):
- HMGB3: X-linked colobomatous microphthalmia-microcephaly-intellectual disability-short stature syndrome (OMIM:300915, 4/4)
- PEX26: peroxisome biogenesis disorder 7A (Zellweger) (OMIM:614872, 1/1)
- CLRN1: Usher syndrome type 3A (OMIM:276902, 1/2)
- ATP9A: neurodevelopmental disorder with poor growth and behavioral abnormalities (OMIM:620242, 1/3)
- MTO1 (mitochondrial tRNA translation optimization 1): mitochondrial hypertrophic cardiomyopathy with lactic acidosis due to MTO1 deficiency (OMIM:614702, 2/3)
- ADAMTS15 (ADAM metallopeptidase with thrombospondin type 1 motif 15): arthrogryposis, distal, type 12 (OMIM:620545, 5/5)
- LRPPRC: congenital lactic acidosis, Saguenay-Lac-Saint-Jean type (OMIM:220111, 3/10)
- GCSH: multiple mitochondrial dysfunctions syndrome 7 (OMIM:620423, 2/6)
- SMC1A: developmental and epileptic encephalopathy, 85, with or without midline brain defects (OMIM:301044, 1/1)
- DDX59: orofaciodigital syndrome V (OMIM:174300, 11/11)
- PAN2: developmental delay with variable cardiac and renal congenital anomalies and dysmorphic facies (OMIM:621384, 5/5)
- COX7B: linear skin defects with multiple congenital anomalies 1 (OMIM:309801, 11/11)
- SOX2: anophthalmia/microphthalmia-esophageal atresia syndrome (OMIM:206900, 9/9)
- NEK8: renal-hepatic-pancreatic dysplasia 2 (OMIM:615415); polycystic kidney disease 8 (OMIM:620903, 1/19)
- THPO: congenital amegakaryocytic thrombocytopenia 2 (OMIM:620481, 2/5)
- NR2F2: congenital heart defects, multiple types, 4 (OMIM:615779, 10/10)
- IGF1R: growth delay due to insulin-like growth factor I resistance (OMIM:270450, 14/14)
- DNASE2: autoinflammatory-pancytopenia syndrome due to DNASE2 deficiency (OMIM:619858, 3/3)
- PCDH15: autosomal recessive nonsyndromic hearing loss 23 (OMIM:609533, 8/8); Usher syndrome type 1F (OMIM:602083, 7/7)
- CHRNE: congenital myasthenic syndrome 4B (OMIM:616324, 2/2); congenital myasthenic syndrome 4A (OMIM:605809)
- DAND5: visceral heterotaxy 13 (OMIM:621079, 2/2)
- STAMBP: microcephaly-capillary malformation syndrome (OMIM:614261, 10/10)
- ERCC4: Fanconi anemia complementation group Q (OMIM:615272, 2/2)
- RAP1B: thrombocytopenia 11 with multiple congenital anomalies and dysmorphic facies (OMIM:620654, 1/1)
- CIT: microcephaly 17, primary, autosomal recessive (OMIM:617090, 7/7)
- RAG1: Omenn syndrome (OMIM:603554, 2/2)
- COLEC11: 3MC syndrome 2 (OMIM:265050, 10/10)
- FLVCR2: proliferative vasculopathy and hydranencephaly-hydrocephaly syndrome (OMIM:225790, 7/7)
- KIF7: Macrocephaly with Multiple Epiphyseal Dysplasia and Distinctive Facies (OMIM:607131, 5/5)
- YY1: Gabriele de Vries syndrome (OMIM:617557, 10/10)
- STRA6: microphthalmia, syndromic 9 (OMIM:601186, 2/3)
- POMT2 (protein O-mannosyltransferase 2): muscular dystrophy-dystroglycanopathy (congenital with brain and eye anomalies), type A1 (OMIM:236670, 2/2); muscular dystrophy-dystroglycanopathy (congenital with brain and eye anomalies), type A2 (OMIM:613150, 3/3); muscular dystrophy-dystroglycanopathy (congenital with impaired intellectual development), type B, 2 (OMIM:613156, 4/4)
- OTOF: autosomal recessive nonsyndromic hearing loss 9 (OMIM:601071)
- FANCC: Fanconi anemia complementation group C (OMIM:227645, 3/3)
- CD8A: susceptibility to respiratory infections associated with CD8alpha chain mutation (OMIM:608957)
- EPG5: Vici syndrome (OMIM:242840)
- SMAD2: Loeys-Dietz syndrome 6 (OMIM:619656, 1/6); congenital heart defects, multiple types, 8, with or without heterotaxy (OMIM:619657, 4/5)
- TNNT3: arthrogryposis, distal, type 2B2 (OMIM:618435, 1/1)
- GATA3: hypoparathyroidism-deafness-renal disease syndrome (OMIM:146255, 1/1)
- FAM111A: osteocraniostenosis (OMIM:602361, 5/5); autosomal dominant Kenny-Caffey syndrome (OMIM:127000, 5/5)
- TBX5 (T-box transcription factor 5): Holt-Oram syndrome (OMIM:142900, 51/52)
- H1-4 (H1.4 linker histone, cluster member): Rahman syndrome (OMIM:617537, 1/5)
- PKLR: pyruvate kinase deficiency of red cells (OMIM:266200, 1/1)
- FILIP1: neuromuscular disorder, congenital, with dysmorphic facies (OMIM:620775, 10/10)
- CYP19A1: aromatase deficiency (OMIM:613546, 4/4)
- HBG2: cyanosis, transient neonatal (OMIM:613977, 2/2)
- PLCB4 (phospholipase C beta 4): auriculocondylar syndrome 2B (OMIM:620458, 5/5)
- KCNN4: dehydrated hereditary stomatocytosis 2 (OMIM:616689, 1/4)
- RSPO2: tetraamelia syndrome 2 (OMIM:618021, 7/7)
- CPAP: Seckel syndrome 4 (OMIM:613676, 2/2); microcephaly 6, primary, autosomal recessive (OMIM:608393)
- CHST3: spondyloepiphyseal dysplasia with congenital joint dislocations (OMIM:143095, 6/6)
- BPNT2: chondrodysplasia with joint dislocations, gPAPP type (OMIM:614078, 4/4)
- ANKLE2: microcephaly 16, primary, autosomal recessive (OMIM:616681, 2/2)
- PUF60 (poly(U) binding splicing factor 60): 8q24.3 microdeletion syndrome (OMIM:615583, 6/6)
- IBA57: multiple mitochondrial dysfunctions syndrome 3 (OMIM:615330, 2/2)
- RIPOR2: autosomal dominant nonsyndromic hearing loss 21 (OMIM:607017, 1/41); autosomal recessive nonsyndromic hearing loss 104 (OMIM:616515, 6/6)
- B3GALNT2: muscular dystrophy-dystroglycanopathy (congenital with brain and eye anomalies), type a, 11 (OMIM:615181, 4/7)
- SLC25A19: Amish lethal microcephaly (OMIM:607196)
- POLE: facial dysmorphism-immunodeficiency-livedo-short stature syndrome (OMIM:615139)
- PAX3: Waardenburg syndrome type 3 (OMIM:148820, 2/2)
- GLI3: polysyndactyly 4 (OMIM:174700, 40/40); Pallister-Hall syndrome (OMIM:146510, 20/20); polydactyly, postaxial, type A1 (OMIM:174200, 21/21); 1 more
- EN1: ENDOVE SYNDROME, LIMB-BRAIN TYPE (OMIM:619218, 1/1)
- PIGF: onychodystrophy, osteodystrophy, impaired intellectual development, and seizures syndrome (OMIM:619356, 2/2)
- DDX11: Warsaw breakage syndrome (OMIM:613398, 1/1)
- HERC1: macrocephaly, dysmorphic facies, and psychomotor retardation (OMIM:617011, 2/2)
- TRAF7 (TNF receptor associated factor 7): cardiac, facial, and digital anomalies with developmental delay (OMIM:618164, 5/7)
- CSF1R: brain abnormalities, neurodegeneration, and dysosteosclerosis (OMIM:618476)
- GMPPA: alacrima, achalasia, and impaired intellectual development syndrome (OMIM:615510, 13/13)
- WDR19: cranioectodermal dysplasia 4 (OMIM:614378, 2/2); asphyxiating thoracic dystrophy 5 (OMIM:614376, 1/1)
- TMPRSS3: autosomal recessive nonsyndromic hearing loss 8 (OMIM:601072)
- LMNA: congenital muscular dystrophy due to LMNA mutation (OMIM:613205, 1/15); restrictive dermopathy 2 (OMIM:619793, 1/2)
- RBBP8: Seckel syndrome 2 (OMIM:606744, 1/1); Jawad syndrome (OMIM:251255, 7/7)
- NOTCH3: autosomal recessive cerebral arteriopathy with subcortical infarcts and leukoencephalopathy 1 (OMIM:621295, 1/18); lateral meningocele syndrome (OMIM:130720, 6/6)
- VANGL1: familial caudal dysgenesis (OMIM:600145, 3/3)
- AP4M1: hereditary spastic paraplegia 50 (OMIM:612936, 5/5)
- MUSK: congenital myasthenic syndrome 9 (OMIM:616325, 1/1); fetal akinesia deformation sequence 1 (OMIM:208150, 14/14)
- MYO15A: autosomal recessive nonsyndromic hearing loss 3 (OMIM:600316)
- CHMP1A: pontocerebellar hypoplasia type 8 (OMIM:614961, 2/6)
- FGF16: syndactyly type 8 (OMIM:309630, 2/2)
- EEFSEC: neurodevelopmental disorder with progressive spasticity and brain abnormalities (OMIM:621102, 9/9)
- CACNA1A: developmental and epileptic encephalopathy, 42 (OMIM:617106, 2/5)
- CRYBA1: cataract 10 multiple types (OMIM:600881, 11/11)
- ZBTB20: Primrose syndrome (OMIM:259050, 1/6)
- OTX2: syndromic microphthalmia type 5 (OMIM:610125, 3/3)
- RPS26: Diamond-Blackfan anemia 10 (OMIM:613309, 2/4)
- RNU12: craniosynostosis-anal anomalies-porokeratosis syndrome (OMIM:603116, 7/7)
- WARS1: neurodevelopmental disorder with microcephaly and speech delay, with or without brain abnormalities (OMIM:620317, 1/1)
- GEMIN5 (gem nuclear organelle associated protein 5): neurodevelopmental disorder with cerebellar atrophy and motor dysfunction (OMIM:619333, 7/29)
- NECTIN4 (nectin cell adhesion molecule 4): ectodermal dysplasia-syndactyly syndrome 1 (OMIM:613573, 6/6)
- PC: pyruvate carboxylase deficiency disease (OMIM:266150, 7/17)
- SCN11A: hereditary sensory and autonomic neuropathy type 7 (OMIM:615548, 2/2)
- PIGN: multiple congenital anomalies-hypotonia-seizures syndrome 1 (OMIM:614080)
- BAP1: Kury-Isidor syndrome (OMIM:619762, 11/11)
- TMEM63B: developmental and epileptic encephalopathy 118 (OMIM:621250, 2/17)
- SYNE4: autosomal recessive nonsyndromic hearing loss 76 (OMIM:615540)
- PREPL (prolyl endopeptidase like): myasthenic syndrome, congenital, 22 (OMIM:616224, 1/1)
- IFT52: short-rib thoracic dysplasia 16 with or without polydactyly (OMIM:617102, 1/1)
- GPRASP2: X-linked external auditory canal atresia-dilated internal auditory canal-facial dysmorphism syndrome (OMIM:301018, 6/6)
- EXOC3L2: brain malformation renal syndrome (OMIM:620943, 1/4)
- IQCE: polydactyly, postaxial, type a7 (OMIM:617642, 4/4)
- OTOG: autosomal recessive nonsyndromic hearing loss 18B (OMIM:614945, 6/6)
- SIK3: spondyloepimetaphyseal dysplasia, Krakow type (OMIM:618162, 2/2)
- LZTR1: Noonan syndrome 2 (OMIM:605275, 1/18)
- ECE1: Hirschsprung disease, cardiac defects, and autonomic dysfunction (OMIM:613870, 1/1)
- TP63: orofacial cleft 8 (OMIM:618149, 2/2); ankyloblepharon-ectodermal defects-cleft lip/palate syndrome (OMIM:106260, 1/1); ectrodactyly, ectodermal dysplasia, and cleft lip-palate syndrome 3 (OMIM:604292, 1/6)
- CFAP410: axial spondylometaphyseal dysplasia (OMIM:602271, 1/7)
- EML1: band heterotopia of brain (OMIM:600348, 1/1)
- NHS: Nance-Horan syndrome (OMIM:302350, 2/2)
- TENM3: microphthalmia, isolated, with coloboma 9 (OMIM:615145, 2/2)
- IER3IP1 (immediate early response 3 interacting protein 1): microcephaly, epilepsy, and diabetes syndrome 1 (OMIM:614231, 2/2)
- RBM8A: thrombocytopenia-absent radius syndrome (OMIM:274000, 4/4)
- FGF3: deafness with labyrinthine aplasia, microtia, and microdontia (OMIM:610706, 9/9)
- KRT14: epidermolysis bullosa simplex 1D, generalized, intermediate or severe, autosomal recessive (OMIM:601001, 1/1); epidermolysis bullosa simplex 1A, generalized severe (OMIM:131760, 2/5)
- RYR1: congenital multicore myopathy with external ophthalmoplegia (OMIM:255320, 16/17)
- ENPP1: arterial calcification, generalized, of infancy, 1 (OMIM:208000, 2/2); hypopigmentation-punctate palmoplantar keratoderma syndrome (OMIM:615522, 1/8)
- FREM1: oculotrichoanal syndrome (OMIM:248450, 10/10)
- COG1: COG1-congenital disorder of glycosylation (OMIM:611209, 1/1)
- TNNC2: congenital myopathy 15 (OMIM:620161, 4/4)
- CA8: cerebellar ataxia, intellectual disability, and dysequilibrium syndrome 3 (OMIM:613227, 4/4)
- PIGT: multiple congenital anomalies-hypotonia-seizures syndrome 3 (OMIM:615398, 4/4)
- MYBPC1: lethal congenital contracture syndrome 4 (OMIM:614915, 4/4)
- IGHMBP2: autosomal recessive distal spinal muscular atrophy 1 (OMIM:604320, 11/11)
- CEP295: Seckel syndrome 11 (OMIM:620767, 4/4)
- IFT27: Bardet-Biedl syndrome 19 (OMIM:615996, 24/24)
- OSGEP: Galloway-Mowat syndrome 3 (OMIM:617729, 2/2)
- TELO2: TELO2-related intellectual disability-neurodevelopmental disorder (OMIM:616954, 1/6)
- ZFYVE19: cholestasis, progressive familial intrahepatic, 9 (OMIM:619849, 1/9)
- AARS2: combined oxidative phosphorylation defect type 8 (OMIM:614096, 1/2)
- ERI1: spondyloepimetaphyseal dysplasia, Guo-Campeau type (OMIM:620663, 3/5); Hoxha-Aliu syndrome (OMIM:620662, 4/5)
- TSEN15: pontocerebellar hypoplasia, type 2F (OMIM:617026, 1/4)
- TBC1D24 (TBC1 domain family member 24): autosomal recessive nonsyndromic hearing loss 86 (OMIM:614617); DOORS syndrome (OMIM:220500, 1/1)
- BSND: Bartter disease type 4A (OMIM:602522, 1/1)
- PXDN: anterior segment dysgenesis 7 (OMIM:269400)
- DHCR7 (7-dehydrocholesterol reductase): Smith-Lemli-Opitz syndrome (OMIM:270400, 6/6)
- ACTB: ACTB-associated syndromic thrombocytopenia (OMIM:620475, 2/6); developmental malformations-deafness-dystonia syndrome (OMIM:607371, 2/2)
- FGFR3: thanatophoric dysplasia type 1 (OMIM:187600, 1/1); severe achondroplasia-developmental delay-acanthosis nigricans syndrome (OMIM:616482, 4/4); achondroplasia (OMIM:100800, 1/1)
- ADGRG1: bilateral frontoparietal polymicrogyria (OMIM:606854, 5/5)
- GLI2: holoprosencephaly 9 (OMIM:610829, 4/4); postaxial polydactyly-anterior pituitary anomalies-facial dysmorphism syndrome (OMIM:615849, 1/3)
- CACNA1D: aldosterone-producing adenoma with seizures and neurological abnormalities (OMIM:615474, 2/2); sinoatrial node dysfunction and deafness (OMIM:614896, 6/6)
- DOCK11: autoinflammatory disease, multisystem, with immune dysregulation, X-linked (OMIM:301109, 1/4)
- MAN2B2: Congenital disorder of glycosylation, type 1EE (OMIM:621140, 1/1)
- KRT85: ectodermal dysplasia 4, hair/nail type (OMIM:602032, 8/8)
- RAB3GAP2: Warburg micro syndrome 2 (OMIM:614225, 1/1)
- FLVCR1: neurodevelopmental disorder with microcephaly, absent speech, and hypotonia (OMIM:621060, 15/30)
- GUF1: developmental and epileptic encephalopathy, 40 (OMIM:617065, 2/3)
- RNF13: developmental and epileptic encephalopathy, 73 (OMIM:618379, 3/3)
- AFF4 (ALF transcription elongation factor 4): cognitive impairment - coarse facies - heart defects - obesity - pulmonary involvement - short stature - skeletal dysplasia syndrome (OMIM:616368, 3/3)
- MED11: neurodegeneration with developmental delay, early respiratory failure, myoclonic seizures, and brain abnormalities (OMIM:620327, 6/6)
- FOXC1: anterior segment dysgenesis 3 (OMIM:601631, 1/4)
- POLR3B: leukodystrophy, hypomyelinating, 8, with or without oligodontia and/or hypogonadotropic hypogonadism (OMIM:614381, 1/1); leukodystrophy, hypomyelinating, 7, with or without oligodontia and/or hypogonadotropic hypogonadism (OMIM:607694, 1/19)
- PLD1: cardiac valvular defect, developmental (OMIM:212093, 6/6)
- JAG1 (jagged canonical Notch ligand 1): Charcot-Marie-Tooth disease, axonal, Type 2HH (OMIM:619574, 3/8); Deafness, Congenital Heart Defects, and Posterior Embryotoxon (OMIM:617992, 7/7)
- ATP2B3: X-linked progressive cerebellar ataxia (OMIM:302500, 1/2)
- POMGNT1 (protein O-linked mannose N-acetylglucosaminyltransferase 1 (beta 1,2-)): muscular dystrophy-dystroglycanopathy (congenital with brain and eye anomalies), type A3 (OMIM:253280); muscular dystrophy-dystroglycanopathy (congenital with impaired intellectual development), type B, 3 (OMIM:613151)
- PCLO: pontocerebellar hypoplasia type 3 (OMIM:608027)
- KAT5: neurodevelopmental disorder with dysmorphic facies, sleep disturbance, and brain abnormalities (OMIM:619103)
- ALG9: Gillessen-Kaesbach-Nishimura syndrome (OMIM:263210)
- PHOX2A: fibrosis of extraocular muscles, congenital, 2 (OMIM:602078)
- NSDHL: CHILD syndrome (OMIM:308050, 3/3)
- SMARCAL1: Schimke immuno-osseous dysplasia (OMIM:242900, 4/4)
- TARS2: combined oxidative phosphorylation defect type 21 (OMIM:615918, 2/2)
- WT1 (WT1 transcription factor): aniridia 1 (OMIM:106210, 9/9); Meacham Winn Culler Syndrome (OMIM:608978)
- TSR2 (TSR2 ribosome maturation factor): Diamond-Blackfan anemia 14 with mandibulofacial dysostosis (OMIM:300946, 2/2)
- CRYBA2: cataract 42 (OMIM:115900, 9/10)
- TMIE: autosomal recessive nonsyndromic hearing loss 6 (OMIM:600971)
- F13B: factor XIII, b subunit, deficiency of (OMIM:613235)
- VRK1: pontocerebellar hypoplasia type 1A (OMIM:607596, 1/2)
- TRAPPC14: primary autosomal recessive microcephaly 25 (OMIM:618351, 3/3)
- SCN4A: paramyotonia congenita of Von Eulenburg (OMIM:168300, 1/1); congenital myopathy 22A, classic (OMIM:620351, 5/7); congenital myopathy 22B (OMIM:620369, 1/10)
- LRP5: osteoporosis-pseudoglioma syndrome (OMIM:259770, 4/5)
- FOXE1: Bamforth-Lazarus syndrome (OMIM:241850, 7/7)
- EIF4A3: Richieri Costa-Pereira syndrome (OMIM:268305, 28/28)
- RNU5B-1: neurodevelopmental disorder with seizures and joint laxity (OMIM:621302, 1/6)
- ABL1: congenital heart defects and skeletal malformations syndrome (OMIM:617602, 6/6)
- TAF1: intellectual developmental disorder, X-linked, syndromic 33 (OMIM:300966)
- MIP: cataract 15 multiple types (OMIM:615274, 18/18)
- TBX2: vertebral anomalies and variable endocrine and T-cell dysfunction (OMIM:618223, 4/4)
- C18orf32: glycosylphosphatidylinositol biosynthesis defect 25 (OMIM:619985, 1/1)
- DYRK1A: DYRK1A-related intellectual disability syndrome (OMIM:614104, 5/7)
- AMH: persistent Mullerian duct syndrome (OMIM:261550, 2/2)
- AP1S1: MEDNIK syndrome (OMIM:609313, 6/6)
- KCNK4: facial dysmorphism, hypertrichosis, epilepsy, intellectual/developmental delay, and gingival overgrowth syndrome (OMIM:618381, 3/3)
- DICER1: global developmental delay - lung cysts - overgrowth - Wilms tumor syndrome (OMIM:618272, 2/2)
- BHLHA9 (basic helix-loop-helix family member a9): mesoaxial synostotic syndactyly with phalangeal reduction (OMIM:609432); Camptosynpolydactyly, complex (OMIM:607539, 1/1)
- CLCNKA: Bartter disease type 4B (OMIM:613090)
- UBA2: ACCES syndrome (OMIM:619959, 3/3)
- AFG2A: microcephaly-intellectual disability-sensorineural hearing loss-epilepsy-abnormal muscle tone syndrome (OMIM:616577, 4/14)
- ESRRB: autosomal recessive nonsyndromic hearing loss 35 (OMIM:608565)
- LAMA3: epidermolysis bullosa, junctional 2B, severe (OMIM:619784, 2/2); epidermolysis bullosa, junctional 2A, intermediate (OMIM:619783, 2/2); junctional epidermolysis bullosa Herlitz type (OMIM:226700, 1/1)
- CWF19L1: autosomal recessive spinocerebellar ataxia 17 (OMIM:616127, 2/2)
- STAG1: intellectual developmental disorder, autosomal dominant 47 (OMIM:617635, 4/16)
- INSR: Donohue syndrome (OMIM:246200, 2/3)
- KIF15: braddock-carey syndrome 2 (OMIM:619981, 1/1)
- NCAPG2 (non-SMC condensin II complex subunit G2): Khan-Khan-Katsanis syndrome (OMIM:618460, 2/2)
- PAX6: aniridia 1 (OMIM:106210, 9/9)
- NKX2-1: brain-lung-thyroid syndrome (OMIM:610978)
- NOTCH1: Adams-Oliver syndrome 5 (OMIM:616028, 6/6)
- ASCC1: spinal muscular atrophy with congenital bone fractures 2 (OMIM:616867)
- HOXA2: bilateral microtia-deafness-cleft palate syndrome (OMIM:612290, 3/3)
- MAGEL2: Prader-Willi syndrome (OMIM:176270, 98/244); Schaaf-Yang syndrome (OMIM:615547, 3/4)
- SYT2: myasthenic syndrome, congenital, 7B, presynaptic, autosomal recessive (OMIM:619461, 4/7)
- TP53RK: Galloway-Mowat syndrome 4 (OMIM:617730, 2/4)
- PRR12: neuroocular syndrome 1 (OMIM:619539, 3/3)
- SATB2: chromosome 2q32-q33 deletion syndrome (OMIM:612313, 1/1)
- BUB1: microcephaly 30, primary, autosomal recessive (OMIM:620183, 2/2)
- ALDH3A2 (aldehyde dehydrogenase 3 family member A2): Sjogren-Larsson syndrome (OMIM:270200, 51/51)
- PRKACB: cardioacrofacial dysplasia 2 (OMIM:619143, 4/4)
- IFT74: Joubert syndrome 40 (OMIM:619582, 1/1)
- BMPR1B: brachydactyly type A1D (OMIM:616849, 2/2)
- EGR2: Charcot-Marie-Tooth disease type 4E (OMIM:605253)
- TRPV4: autosomal dominant distal hereditary motor neuronopathy 8 (OMIM:600175, 20/20); Charcot-Marie-Tooth disease axonal type 2C (OMIM:606071, 25/41)
- GLDN: lethal congenital contracture syndrome 11 (OMIM:617194, 1/6)
- ASH1L: intellectual developmental disorder, autosomal dominant 52 (OMIM:617796, 1/1)
- TSEN2 (tRNA splicing endonuclease subunit 2): pontocerebellar hypoplasia type 2B (OMIM:612389, 5/5)
- RAPSN: congenital myasthenic syndrome 11 (OMIM:616326, 4/4)
- COLQ: congenital myasthenic syndrome 5 (OMIM:603034, 6/6)
- ADNP: ADNP-related multiple congenital anomalies - intellectual disability - autism spectrum disorder (OMIM:615873, 1/10)
- TPM1: dilated cardiomyopathy 1Y (OMIM:611878, 1/5)
- UNC45B (unc-45 myosin chaperone B): myofibrillar myopathy 11 (OMIM:619178, 2/10)
- FKTN: muscular dystrophy-dystroglycanopathy (congenital with brain and eye anomalies), type A1 (OMIM:236670, 2/2)
- TGIF1 (TGFB induced factor homeobox 1): holoprosencephaly 4 (OMIM:142946, 2/2)
- CHUK: Bartsocas-Papas syndrome 2 (OMIM:619339, 1/1)
- EOGT: Adams-Oliver syndrome 4 (OMIM:615297, 5/5)
- PIGA: multiple congenital anomalies-hypotonia-seizures syndrome 2 (OMIM:300868, 3/3)
- WDPCP: heart defect - tongue hamartoma - polysyndactyly syndrome (OMIM:217085, 1/1)
- RPL17 (ribosomal protein L17): Diamond-Blackfan anemia 22 (OMIM:621262, 10/10)
- TCTN2: Meckel syndrome 8 (OMIM:613885, 5/5); Joubert syndrome 24 (OMIM:616654, 1/1)
- SMARCC1 (SWI/SNF related BAF chromatin remodeling complex subunit C1): hydrocephalus, congenital, 5, susceptibility to (OMIM:620241)
- AEBP1: Ehlers-Danlos syndrome, classic-like, 2 (OMIM:618000, 1/2)
- ACAD9 (acyl-CoA dehydrogenase family member 9): acyl-CoA dehydrogenase 9 deficiency (OMIM:611126, 4/4)
- ASXL1: Bohring-Opitz syndrome (OMIM:605039, 7/7)
- GFM1: hepatoencephalopathy due to combined oxidative phosphorylation defect type 1 (OMIM:609060)
- KIAA0586: short-rib thoracic dysplasia 14 with polydactyly (OMIM:616546, 8/8)
- RIPK4: Bartsocas-Papas syndrome 1 (OMIM:263650, 4/4)
- NCAPD2: microcephaly 21, primary, autosomal recessive (OMIM:617983, 1/1)
- IGBP1 (immunoglobulin binding protein 1): corpus callosum, agenesis of, with impaired intellectual development, ocular coloboma, and micrognathia (OMIM:300472, 2/2)
- SLC25A24: Fontaine progeroid syndrome (OMIM:612289)
- AFG2B: hearing loss, autosomal recessive 119 (OMIM:619615, 1/3)
- CHD7: CHARGE syndrome (OMIM:214800, 2/3)
- CTU2: microcephaly, facial dysmorphism, renal agenesis, and ambiguous genitalia syndrome (OMIM:618142, 3/3)
- BCL11B: immunodeficiency 49 (OMIM:617237, 1/1)
- PPIB: osteogenesis imperfecta type 9 (OMIM:259440, 1/2)
- FDXR: multiple mitochondrial dysfunctions syndrome 9B (OMIM:620887, 1/2)
- NPHS1 (NPHS1 adhesion molecule, nephrin): congenital nephrotic syndrome, Finnish type (OMIM:256300)
- MFSD2A: microcephaly 15, primary, autosomal recessive (OMIM:616486, 3/3)
- KRT1: Annular Epidermolytic Ichthyosis 2 (OMIM:620148, 5/5); ichthyosis hystrix of Curth-Macklin (OMIM:146590, 5/5); diffuse nonepidermolytic palmoplantar keratoderma (OMIM:600962)
- PPFIA3: PPFIA3-related neurodevelopmental disorder (OMIM:621122, 5/7)
- LTBP1: cutis laxa, autosomal recessive, type 2E (OMIM:619451, 5/8)
- TMEM216: Meckel syndrome 2 (OMIM:603194, 5/8)
- ABCB7: X-linked sideroblastic anemia with ataxia (OMIM:301310, 3/6)
- PPP1CB: Noonan syndrome-like disorder with loose anagen hair 2 (OMIM:617506)
- DCT: oculocutaneous albinism type 8 (OMIM:619165, 1/1)
- SDHB (succinate dehydrogenase complex iron sulfur subunit B): mitochondrial complex 2 deficiency, nuclear type 4 (OMIM:619224, 1/5)
- RPL10: intellectual developmental disorder, X-linked, syndromic 35 (OMIM:300998, 1/4)
- KYNU: vertebral, cardiac, renal, and limb defects syndrome 2 (OMIM:617661, 2/2)
- PTCH1: holoprosencephaly 7 (OMIM:610828, 10/10)
- EXOC7: neurodevelopmental disorder with seizures and brain atrophy (OMIM:619072, 2/8)
- KCNA4: microcephaly, cataracts, impaired intellectual development, and dystonia with abnormal striatum (OMIM:618284, 4/4)
- MKRN3-AS1 (MKRN3 antisense RNA 1): Prader-Willi syndrome (OMIM:176270, 98/244)
- FGA: congenital afibrinogenemia (OMIM:202400, 5/13)
- VARS1: neurodevelopmental disorder with microcephaly, seizures, and cortical atrophy (OMIM:617802, 3/4)
- WDR4: microcephaly, growth deficiency, seizures, and brain malformations (OMIM:618346, 2/2)
- PDE4D: acrodysostosis 2 with or without hormone resistance (OMIM:614613, 4/4)
- FKBP10: Bruck syndrome 1 (OMIM:259450, 2/2)
- RALA: Hiatt-Neu-Cooper neurodevelopmental syndrome (OMIM:619311)
- TBCK: hypotonia, infantile, with psychomotor retardation and characteristic facies 3 (OMIM:616900, 12/15)
- BCL11A: Dias-Logan syndrome (OMIM:617101, 10/10)
- MKS1: Joubert syndrome 28 (OMIM:617121, 1/2)
- FGF4: Short-Rib Thoracic Dysplasia 22 without Polydactyly (OMIM:621260, 2/3)
- FOCAD: liver disease, severe congenital (OMIM:619991, 1/14)
- H4C11: Tessadori-van Haaften neurodevelopmental syndrome 2 (OMIM:619759, 1/1)
- BBS5: Bardet-Biedl syndrome 5 (OMIM:615983, 2/2)
- UGGT1: Congenital disorder of glycosylation, type IICC (OMIM:621381, 2/5)
- SNORD115-1: Prader-Willi syndrome (OMIM:176270, 98/244)
- COG4: microcephalic osteodysplastic dysplasia, Saul-Wilson type (OMIM:618150, 14/14)
- BRAF: cardiofaciocutaneous syndrome 1 (OMIM:115150, 27/27)
- SLC6A6: hypotaurinemic retinal degeneration and cardiomyopathy (OMIM:145350, 2/2)
- ATP6V0A2: wrinkly skin syndrome (OMIM:278250, 1/1)
- POMT1: muscular dystrophy-dystroglycanopathy (congenital with brain and eye anomalies), type A1 (OMIM:236670, 2/2)
- ACTA1: congenital myopathy 2B (OMIM:620265, 10/10); congenital myopathy 2c, severe infantile, autosomal dominant (OMIM:620278, 5/7)
